GO0004115 3 5 cyclic amp phosphodiesterase activity
Homo sapiens, miEAA, miRWalk GO mature

microRNAs (15):
hsa-miR-103a-3p, hsa-miR-155-5p, hsa-miR-18a-5p, hsa-miR-335-5p, hsa-miR-93-5p, hsa-miR-130b-3p, hsa-miR-19b-3p, hsa-miR-183-5p, hsa-miR-124-3p, hsa-miR-340-5p, hsa-miR-18a-3p, hsa-miR-16-5p, hsa-miR-128-3p, hsa-miR-7-5p, hsa-miR-744-5p
